# X-linked exudative vitreoretinopathy 2

Organism: Homo sapiens
Source: Rat Genome Database disease ontology annotations
Evidence codes: IAGP association of genotype and phenotype

An exudative vitreoretinopathy that has material basis in mutation in NDP on chromosome Xp11.3.

Genes annotated directly (1):
- NDP (norrin cystine knot growth factor NDP): IAGP from OMIM; IAGP PMID:8252044

Identifier: DOID:0111413
Synonyms: EVR2; EVRX; familial exudative vitreoretinopathy, 2; familial exudative vitreoretinopathy, X-linked recessive; FEVRX; FEVR, X-Linked
Parent terms: is a exudative vitreoretinopathy; is a X-linked monogenic disease
